# lipoic acid binding

Organism: Saccharomyces cerevisiae S288C
Source: Gene Ontology annotations
Aspect: molecular function
Evidence codes: IDA direct assay

Binding to lipoic acid, 1,2-dithiolane-3-pentanoic acid.

Genes annotated directly (1):
- GCV3 (glycine decarboxylase subunit H): enables, IDA PMID:32974306

Identifier: GO:0031405
Parent terms: is a fatty acid binding; is a heterocyclic compound binding; is a sulfur compound binding
